Gene list: positive regulation of cellular amide metabolic process (GO:0034250)
Species: Drosophila melanogaster
Database: FlyEnrichr library GO Biological Process 2018
Set type: genes annotated to a Gene Ontology biological process

Genes (24):
cad CG4612 Dp1 eIF4E3 Fmr1 hoip Hrb27C Hrb98DE mxt Ntf-2 orb orb2 osk pAbp Pex3 Pi3K92E PQBP1 pum Rheb Tehao tyf Upf3 vas vvl
